Organism: Homo sapiens
Source: Harmonizome dataset GO Biological Process Annotations 2025
Set type: biological process
Association: gene-biological process associations from curated gene annotations
Measurement: association by literature curation

Genes (7):
PLA2G15 DGAT2 GPAM MOGAT1 PLCE1 PNPLA2 MOGAT2

Gene set: diacylglycerol biosynthetic process
The chemical reactions and pathways resulting in the formation of diacylglycerol, a glyceride in which any two of the R groups (positions not specified) are acyl groups while the remaining R group can be either H or an alkyl group. (Gene Ontology, GO_0006651)
Link: http://amigo.geneontology.org/amigo/term/GO:0006651
